microRNA set: NONHSAG037653
Species: Homo sapiens
Database: miEAA, NPInter mature

microRNAs (2):
hsa-miR-6835-3p, hsa-miR-7-2-3p
